# LINC01052

Organism: Homo sapiens
Source: Enrichr library lncHUB lncRNA Co-Expression
Set type: genes whose expression correlates most with the named gene across public RNA-seq samples
Resource: https://amp.pharm.mssm.edu/lnchub/

Genes (100):
- ACSBG2 (acyl-CoA synthetase bubblegum family member 2)
- ACTL7A (actin like 7A)
- ACTL7B (actin like 7B)
- ACTL9 (actin like 9)
- ACTRT2 (actin related protein T2)
- ADAM30 (ADAM metallopeptidase domain 30)
- AKAP4 (A-kinase anchoring protein 4)
- ANKRD7 (ankyrin repeat domain 7)
- BOD1L2 (biorientation of chromosomes in cell division 1 like 2)
- BPIFA3 (BPI fold containing family A member 3)
- C10orf120 (chromosome 10 open reading frame 120)
- C10orf53 (chromosome 10 open reading frame 53)
- C10orf62 (chromosome 10 open reading frame 62)
- C16orf78 (chromosome 16 open reading frame 78)
- C16orf82 (chromosome 16 open reading frame 82)
- C16orf90 (chromosome 16 open reading frame 90)
- C1orf185 (chromosome 1 open reading frame 185)
- C20orf173 (chromosome 20 open reading frame 173)
- CAPZA3 (capping actin protein of muscle Z-line subunit alpha 3)
- CATSPERZ (catsper channel auxiliary subunit zeta)
- CCDC42 (coiled-coil domain containing 42)
- CCDC54 (coiled-coil domain containing 54)
- CCDC70 (coiled-coil domain containing 70)
- CCT8L2 (chaperonin containing TCP1 subunit 8 like 2)
- CETN1 (centrin 1)
- CIMIP4 (ciliary microtubule inner protein 4)
- CMTM2 (CKLF like MARVEL transmembrane domain containing 2)
- CYLC1 (cylicin 1)
- CYLC2 (cylicin 2)
- DKKL1 (dickkopf like acrosomal protein 1)
- DNAJB8 (DnaJ heat shock protein family (Hsp40) member B8)
- EPPIN (epididymal peptidase inhibitor)
- EPPIN-WFDC6 (EPPIN-WFDC6 readthrough)
- FAM236A (family with sequence similarity 236 member A)
- FAM24A (family with sequence similarity 24 member A)
- FAM47B (family with sequence similarity 47 member B)
- FSCB (fibrous sheath CABYR binding protein)
- GARIN3 (golgi associated RAB2 interactor family member 3)
- GK2 (glycerol kinase 2)
- H1-7 (H1.7 linker histone)
- HMGB4 (high mobility group box 4)
- IGFBP6 (insulin like growth factor binding protein 6)
- IQCF2 (IQ motif containing F2)
- IQCF3 (IQ motif containing F3)
- IQCF5 (IQ motif containing F5)
- IRGC (immunity related GTPase cinema)
- ISG15 (ISG15 ubiquitin like modifier)
- KIF2B (kinesin family member 2B)
- LELP1 (late cornified envelope like proline rich 1)
- ODF1 (outer dense fiber of sperm tails 1)
- OOSP2 (oocyte secreted protein 2)
- OR5B17 (olfactory receptor family 5 subfamily B member 17)
- OR5D13 (olfactory receptor family 5 subfamily D member 13)
- OR5D16 (olfactory receptor family 5 subfamily D member 16)
- OR8H1 (olfactory receptor family 8 subfamily H member 1)
- P3R3URF (PIK3R3 upstream open reading frame)
- PAPOLB (poly(A) polymerase beta)
- PDHA2 (pyruvate dehydrogenase E1 subunit alpha 2)
- PGK2 (phosphoglycerate kinase 2)
- PHF7 (PHD finger protein 7)
- POM121L12 (POM121 transmembrane nucleoporin like 12)
- PPP3R2 (protein phosphatase 3 regulatory subunit B, beta)
- PRKACG (protein kinase cAMP-activated catalytic subunit gamma)
- PRM1 (protamine 1)
- PRM2 (protamine 2)
- PRM3 (protamine 3)
- PRR30 (proline rich 30)
- RNF151 (ring finger protein 151)
- SAXO1 (stabilizer of axonemal microtubules 1)
- SCP2D1 (SCP2 sterol binding domain containing 1)
- SEPTIN12 (septin 12)
- SHCBP1L (SHC binding and spindle associated 1 like)
- SMCP (sperm mitochondria associated cysteine rich protein)
- SPACA7 (sperm acrosome associated 7)
- SPATA16 (spermatogenesis associated 16)
- SPATA19 (spermatogenesis associated 19)
- SPATA3 (spermatogenesis associated 3)
- SPATA31F1 (SPATA31 subfamily F member 1)
- SPEM1 (spermatid maturation 1)
- SPEM2 (SPEM family member 2)
- SPPL2C (signal peptide peptidase like 2C)
- SSMEM1 (serine rich single-pass membrane protein 1)
- SUN5 (Sad1 and UNC84 domain containing 5)
- TAS2R7 (taste 2 receptor member 7)
- TEX38 (testis expressed 38)
- TEX44 (testis expressed 44)
- TEX46 (testis expressed 46)
- TEX51 (testis expressed 51)
- TEX53 (testis expressed 53)
- TKTL2 (transketolase like 2)
- TMCO2 (transmembrane and coiled-coil domains 2)
- TMCO5A (transmembrane and coiled-coil domains 5A)
- TNP2 (transition protein 2)
- TPD52L3 (TPD52 like 3)
- TSACC (TSSK6 activating cochaperone)
- TSKS (testis specific serine kinase substrate)
- TSSK1B (testis specific serine kinase 1B)
- UBQLN3 (ubiquilin 3)
- ZNRF4 (zinc and ring finger 4)
- ZPBP (zona pellucida binding protein)
